Organism: Homo sapiens
Source: Harmonizome dataset MotifMap Predicted Transcription Factor Targets
Set type: transcription factor
Association: target gene-transcription factor associations predicted using known transcription factor binding site motifs
Measurement: association by computational motif search

Genes (36):
SFPQ, PEX14, RMST, ATP9B, TRPM6, EBF3, YAP1, LGR5, SOX14, PHLDB2, MIR193A, BEND4, PCDH17, TRAIP, MIR106A, DACT1, MICAL2, PALM2AKAP2, FBXL17, SATB1, ZNRF3, DYNC1I2, RAPGEF4, ZFHX4, PRKCB,
ADAMTS19, DPYS, FOXP2, MIR9-2HG, ARHGEF28, CS, EPHA5, NFIX, EVX2, TTN, ARHGEF2

Gene list: TCF-4
